Set: MP_INCREASED_CARDIAC_MUSCLE_GLYCOGEN_LEVEL
Species: Mus musculus
Database: MSigDB 2026.2.Mm, Mammalian Phenotype Ontology
Description: greater than the normal concentration of a readily converted carbohydrate reserve in heart muscle
Exact source: MP:0014071

Members (13):
- Epm2a (epilepsy, progressive myoclonic epilepsy, type 2 gene alpha)
- Gaa (glucosidase, alpha, acid)
- Prkag2 (protein kinase, AMP-activated, gamma 2 non-catalytic subunit)
- Cxadr (coxsackie virus and adenovirus receptor)
- Pfkm (phosphofructokinase, muscle)
- Lamp2 (lysosomal-associated membrane protein 2)
- Pnpla2 (patatin-like phospholipase domain containing 2)
- Gyg1 (glycogenin 1)
- Nhlrc1 (NHL repeat containing 1)
- Fnip1 (folliculin interacting protein 1)
- Agl (amylo-1,6-glucosidase, 4-alpha-glucanotransferase)
- Gabarapl1 (GABA type A receptor associated protein like 1)
- Calr (calreticulin)
